Organism: Homo sapiens
Source: ChEA3 tissue library, circulatory
Content: genes co-expressed with the factor in samples of this tissue

Co-expressed genes (300):
IL1A, CXCL5, AFP, CSF3, C6orf58, CXCL1, WNK4, FAM163A, IL1B, ACTBL2, ZC3H12A, GARIN1B, ULBP2, RIPK2, RP11-564P9.1, TSPAN13, PIK3CD, UXS1, MYADM, CHRNA9, GFPT2, ST3GAL1, CXCL6, IL6, C12orf75,
ASB1, ATP2C1, RP11-340E6.1, RTL3, STBD1, FOXD1, GYS1, ZP1, AMPD3, DRP2, CTSLP1, CCL2, CD200, PAPPA, TNIP1, ENC1, RP11-29H23.5, SIPA1L1, MAPRE3, DEFB4A, BTN2A1, SPOCD1, LIF, CACNG8, SELENOT,
RFTN1, NECAB2, ALOXE3, BRSK1, RP11-404P21.8, TAF13, SPANXA1, SPANXA2, C10orf90, PGRMC1, DRAM1, PDCD1LG2, SEC14L2, SERPINA9, FABP6, TAGLN3, FICD, ICAM1, B4GALT1, POFUT2, LRP12, ZDHHC9, PDPN, POPDC3, ALDH1A3,
CKAP4, TUSC3, OR5B21, CNTNAP1, SPANXB1, PLOD2, SOAT2, ARF4, LACTB, HFE, SHOX2, GLIPR1, FGF2, NFKBIZ, TPBG, SCG5, TFPI2, BDKRB1, CREB3L1, PIGV, NPTN, BCL2L2, TRAF3, ASPH, CDC42EP3,
ADAMTS12, USB1, SPANXD, SNX24, TGFBI, CACNG7, MMP3, SLC13A3, ASPHD1, ENO2, CGB7, SELENOM, CDCP1, GREM1, LRRC15, PID1, KDELR3, NMNAT2, PCED1B, IQSEC2, ZNF703, TMEM132A, KCTD11, DIPK1A, CLDN12,
SNHG28, SLAMF9, CCIN, SLC25A43, CLEC11A, CDH2, GIP, SH3BP1, RNASE7, RXFP3, SPRYD7, ADAM21, RP11-453E17.3, SLC35E1, GUCY2F, MXRA7, HCG4, PPP2R5B, ROBO1, FAH, BDNF, DNER, MACROH2A2, SLC11A2, AL034550.1,
RPS9P1, PI4K2A, MAP1A, DRD2, ARSB, RP11-73M18.2, PRKCD, GLRA4, MYOCD, SPATA9, GLI2, RUSC2, VPS37A, TNFRSF12A, PDGFC, GRAMD2B, QSOX2, NCEH1, HMGN1P4, NAT2, PDC, SEC24D, GLYATL1P2, RP11-8H2.1, RRAS2,
CDH10, KCNG1, LARP6, MEAK7, RP11-119D9.4, RAB3A, ADGRF4, RP11-730A19.9, MILR1, CNIH3, RP11-611L7.2, AP3S2, ERGIC1, NIPAL1, MYH13, ITM2C, MAP2K1, MMP14, TNFAIP3, COTL1, SLC15A5, AC241585.1, STC1, STH, RGS10,
LOX, RTL8C, CALU, SLC16A9, FAM86DP, RP11-404P21.9, SLC16A3, CTC-461H2.3, COL16A1, HGD, IFNWP19, FCRLA, FERD3L, JKAMP, WSB2, ERLEC1, NDEL1, GSDME, GBF1, ANXA6, CPXM2, PAPSS2, SPANXN4, SYDE1, WT1,
AC073621.2, EXT2, DEFB4B, YIPF5, ZNF560, RSU1, RCN3, TFG, ZFHX4, ACO1, SRF, CERCAM, BRD7P6, UST, ARHGAP1, SUSD4, OSCAR, C1QTNF1, LRRC8E, TPM2, SLC35C1, KRT79, BNIP3, IFI27L2, LOXL1,
SRPRA, LRRC38, IKBIP, ARSK, DNAJC25, TGFB2, SUSD6, CTSLP4, SSH1, TAGLN, COX7BP1, CBR3, TM6SF2, C11orf24, ISM2, SLC6A15, TEAD3, CDKN2A, SEMA4F, SDC3, SH3KBP1, BASP1, BAG2, PI3, RP11-495P10.9,
NTNG2, RTN4, S100A11, C22orf46P, NUS1, MAGEE1, RP11-495P10.10, APOBEC3C, PTGS2, MAP6, PERP, P4HA2, PCYT1A, UBE2Z, PPP1R11, PANX2, CCDC136, CDC42EP2, ATP6V1D, PIP4P2, AKIRIN1, GMPPA, IER3, CREB3, INHBA

Transcription factor: POU2F2 (POU class 2 homeobox 2)
